positive regulation of renin secretion into blood stream (GO:1900135)
Rattus norvegicus, miEAA, GO Annotations indirect mature

microRNAs (1):
rno-miR-30e-5p
